Organism: Mus musculus
Source: Alliance of Genome Resources curated wild-type expression
Aspect: anatomical structure

Genes expressed here (17):
- Gli1 (GLI-Kruppel family member GLI1): (TS24, RNA in situ) PMID:31226309
- Fgfr2 (fibroblast growth factor receptor 2): (TS24, RNA in situ) PMID:20348033
- Bmp4 (bone morphogenetic protein 4): (TS24, RNA in situ) PMID:7589793
- Spry4 (sprouty RTK signaling antagonist 4): (TS24, RNA in situ) PMID:20348033
- Etv5 (ets variant 5): (TS24, RNA in situ) PMID:20348033
- Celsr1 (cadherin, EGF LAG seven-pass G-type receptor 1): (TS24, RNA in situ) PMID:31226309
- Notch1 (notch 1): (TS24, RNA in situ) PMID:31226309
- Fgf6 (fibroblast growth factor 6): (TS24, RNA in situ) PMID:20348033
- Mapk8 (mitogen-activated protein kinase 8): (TS24, immunohistochemistry) PMID:31226309
- Pitx2 (paired-like homeodomain transcription factor 2): (TS24, RNA in situ) PMID:31226309
- Gli2 (GLI-Kruppel family member GLI2): (TS24, RNA in situ) PMID:31226309
- Ptch1 (patched 1): (TS24, RNA in situ) PMID:31226309
- Fgfr1 (fibroblast growth factor receptor 1): (TS24, RNA in situ) PMID:20348033
- Shh (sonic hedgehog signaling molecule): (TS24, RNA in situ) PMID:19087265; (TS24, RNA in situ) PMID:7589793
- Fgf3 (fibroblast growth factor 3): (TS24, RNA in situ) PMID:20348033
- Spry2 (sprouty RTK signaling antagonist 2): (TS24, RNA in situ) PMID:20348033
- Fgf9 (fibroblast growth factor 9): (TS24, RNA in situ) PMID:20348033

Structure: hard palate palatal rugae epithelium
Identifier: EMAPA:35640
Parent terms: is a oral region epithelium; part of hard palate palatal rugae
